Organism: Schizosaccharomyces pombe
Source: PomBase single-locus phenotype annotations

Genes whose perturbation gives this phenotype (15):
- cdc18 (MCM loader): cdc18-K46 (unknown, Not assayed or wild type, microscopy) PMID:16371652
- cds1 (replication checkpoint kinase cds1): cds1delta (deletion, microscopy) PMID:16371652
- chk1 (protein kinase Chk1): chk1delta (deletion, microscopy) PMID:16371652
- coq8 (protein kinase COQ8): coq8delta (deletion, Substance quantification) PMID:21818608
- ctt1 (catalase A): ctt1delta (deletion, Substance quantification) PMID:24521463
- hus1 (checkpoint clamp complex protein Hus1): hus1delta (deletion, microscopy) PMID:16371652
- lon1 (Lon protease): lon1delta (deletion, Flow cytometry data) PMID:21354177
- pap1 (DNA-binding transcription factor, oxidative stress-responsive Pap1/Caf3): pap1delta (deletion, Substance quantification) PMID:18337696
- pku70 (Ku domain protein Pku70): pku70delta (deletion, microscopy) PMID:16371652
- pmk1 (MAP kinase Pmk1): pmk1delta (deletion, microscopy) PMID:20655879
- rad1 (checkpoint clamp complex protein Rad1): rad1delta (deletion, microscopy) PMID:16371652
- rad17 (RFC-like checkpoint protein Rad17): rad17delta (deletion, microscopy) PMID:16371652
- rad26 (ATR checkpoint kinase regulatory subunit Rad26): rad26delta (deletion, microscopy) PMID:16371652
- rad3 (ATR checkpoint kinase Rad3): rad3delta (deletion, microscopy) PMID:16371652
- rad9 (checkpoint clamp complex protein Rad9): rad9+ (wild_type, Overexpression, Substance quantification) PMID:17725619; rad9delta (deletion, microscopy) PMID:16371652

Phenotype: normal cellular reactive oxygen species level during vegetative growth
A cell phenotype observed in the vegetative growth phase of the life cycle in which the amount of reactive oxygen species (ROS) measured in the cell is normal (i.e. indistinguishable from wild type).
Identifier: FYPO:0003118
Synonyms: normal cellular ROS level; normal level of reactive oxygen species in cell
Parent terms: is a normal level of substance in cell during vegetative growth
